# osteoblast proliferation

Organism: Macaca mulatta
Source: Gene Ontology annotations
Aspect: biological process
Evidence codes: IEA electronic annotation

The multiplication or reproduction of osteoblasts, resulting in the expansion of an osteoblast cell population. An osteoblast is a bone-forming cell which secretes an extracellular matrix. Hydroxyapatite crystals are then deposited into the matrix to form bone.

Genes annotated directly (2):
- FIGNL1 (fidgetin like 1): involved in, IEA
- MUS81 (MUS81 structure-specific endonuclease subunit): involved in, IEA

Identifier: GO:0033687
Parent terms: is a cell population proliferation
